Cell type: Adipose-derived stromal cell, Abdominal adipose tissue
Species: Homo sapiens
Database: CellMarker 2.0
Cell Ontology: CL:0000499
Papers: DLK1(PREF1) is a negative regulator of adipogenesis in CD105+/CD90+/CD34+/CD31-/FABP4- adipose-derived stromal cells from subcutaneous abdominal fat pats of adult women. Stem cell research 2012 (PMID 22640926)
Tissue: Abdominal adipose tissue
Condition: normal

Marker genes (1):
- DLK1 (delta like non-canonical Notch ligand 1): experiment (PMID 22640926)
